# KCNIP3 (potassium voltage-gated channel interacting protein 3)

Organism: Homo sapiens
Source: ChEA3 tissue library, breast
Content: genes co-expressed with the factor in samples of this tissue

Co-expressed genes (300):
NUP210P2, FAM90A20, CCL3P1, RP11-958J22.2, RP11-160C18.2, RP11-536C10.12, MARK2P14, MYH7, MUL1, EEF1GP7, CFAP73, HCRTR1, RPS2P28, PRKAG3, RP11-218C23.1, CSTP1, ABT1P1, RP11-64C12.9, VGLL2, ASCL5, DNAJC19P2, SPATA3, EEF1DP8, GEMIN2P1, TBC1D3P6,
OR9G9, RP11-359P18.8, DUX4L12, POU5F1P2, TRMT112P7, IPPKP1, RP11-357G3.1, RFKP1, AHCYP4, RP11-31H15.2, RP11-85L21.5, RP11-368M16.5, OR6C3, PIK3R5, RP11-34H11.3, AC092568.1, RP11-453D16.1, GS1-388B5.5, SLC47A1P1, H2ACP1, AP000350.7, COX11P1, RP11-260A9.1, OR13C6P, OR2W5,
KRTAP23-1, SRIP1, H2AZP1, ZFYVE9P2, PRLHR, OR1L8, RPS12P27, RP11-468E2.6, LRRC14, FMO8P, RP11-5P18.11, RP11-314A15.2, AZIN2, SNX18P27, UBA52P5, CEACAMP3, CRIPTOP7, AP000457.2, RP5-1025A1.2, THAP7, OR7G1, PHB1P17, IGHVII-30-1, UBQLN4P1, CHCHD2P8,
NPFF, CCKAR, RP11-332G1.1, OR1M4P, CDK2AP2P2, OR10G3, MTCO2P24, IGLV3-30, GJD3, HAND1, CTD-2509G16.1, RP11-261B23.1, RP11-59K5.1, RP11-793H13.10, PAWRP1, ITGB7, SAPCD2P2, IGHVII-31-1, GGN, MTND1P26, RP4-657M3.2, TMEM247, RP1-137F1.3, OR5M12P, SALL4P5,
IGLCOR22-2, GS1-388B5.4, RP11-58A17.2, CLEC4M, TNP1, TREHP1, FAM90A28P, TRBVB, RP11-326L9.2, RP11-357G3.2, OR2S1P, MAF, AC006499.3, KLHL18, RP11-73M18.11, PCDHA2, RP11-764I5.1, RP11-876N24.1, RP11-467D10.2, RP11-438F14.10, BUB1B-PAK6, SPHKAP, Z84721.4, PDX1, MYBBP1A,
RP5-879K22.1, OR2G2, SPMIP10, WI2-2334D6.1, RP11-812E19.5, OR2G6, RP11-340I6.4, REG3A, RP11-379K17.2, HTR6, NPRL2, RSPO3, IFNWP2, LDLRAD1, FRMD1, RP1-31B8.1, RP11-123G9.1, ZDHHC19, SLC22A2, MTCO1P51, ENTR1P2, OR2F2, CDRT15P1, KLK1, NIPA2P5,
DND1P1, TTC16, PEX16, SMARCD1, TEX38, ANKRD54P1, RP11-670N15.2, DUX4, RP11-74M13.6, SPATA31D2P, CH17-248H7.3, CIMAP2, RP11-467H10.1, RPL7P43, OR4K1, CLDND2, ZNF123P, ASS1P11, GAL3ST3, CCR9, LL0XNC01-116E7.1, MTCO1P49, OR52B3P, RP11-48B3.2, RP11-677O4.4,
CROCCP1, CTC-457E21.7, MTND2P7, SLC39A2, RP11-572H4.1, CTD-2057J6.1, ANHX, RP11-678D18.1, COPS5P1, RP11-80I15.1, AC139712.2, WFDC1, AC073143.1, RP11-577N1.2, NENFP1, RP11-413E6.2, CTF1, RP11-63E5.1, JKAMPP1, RP11-14C10.2, TUBA3GP, HNRNPABP1, CAPNS1P1, RP11-434J24.2, RP11-12D5.2,
CICP8, RP4-663N10.2, OR2W4P, RPS6P12, AF241726.2, ATP6V1G1P3, RP11-79L9.2, RPL7AP65, ALPG, RP11-170N16.1, RP11-655M14.14, GLULP6, ITLN2, ARL13A, FAM90A8, DAZAP2P1, DUSP2, RP11-366M4.17, RPL35AP, RP11-540B6.2, OR4A11P, TRPC5, CTD-2355J17.2, SIGLECL1, RP11-114M5.3,
RP3-378P9.1, RP11-622C24.1, RP11-93I21.2, RP11-123C5.5, FAM90A25P, RP11-83M16.1, IGHVII-65-1, AC005014.5, AC104389.32, RP3-380C13.2, AC006133.7, OR8J3, ZNF80, VSIG8, RP11-748L13.2, GUCY2F, POU3F4, SLC6A21P, SOD1P2, RHOXF2B, AC018641.7, TCP10L2, RP11-259G18.1, RP11-613F7.1, PLCE1P1,
TNIP2, RP11-598O8.1, AVPR1B, ITK, LLNLR-271C9.1, GAS2L1P2, MTND4P1, RP11-19P22.7, SLC35G4, CH25H, CTBP2P6, PCDHA12, RHBDL3, ACTRT2, CHRNA6, HIRAP1, FAM47DP, IQCF5, RP3-378P9.2, MAST4, BCRP4, EIF4A2P5, RP1-28C20.1, RPL8P2, NPHS2,
PRSS54, VDAC2P3, RP5-1119A7.11, RSL24D1P5, CAP1P2, RP11-107P7.1, U82671.8, RP11-3M1.3, KCNJ13, OR55B1P, TCEA1P1, SLC22A24, C16orf46, PCDHA9, BTG1P1, SETP20, RBM17P2, SETP6, OGFOD2, DNAJB5, TBX20, IGKV2D-19, KATNBL1P4, ARIH2, RP11-435I3.1
